Organism: Homo sapiens
Source: Harmonizome dataset GO Biological Process Annotations 2015
Set type: biological process

Genes (8):
CEP290 FGF10 FGF3 FGF8 FGFR2 HESX1 SOX9 TCAP

Gene set: otic vesicle formation
The process resulting in the transition of the otic placode into the otic vesicle, a transient embryonic structure formed during development of the vertebrate inner ear. (Gene Ontology, GO_0030916)
Link: http://amigo.geneontology.org/amigo/term/GO:0030916
